Disease: relapsing-remitting multiple sclerosis
Species: Drosophila melanogaster
Database: Alliance of Genome Resources disease annotations
Description: A multiple sclerosis that is characterized by relapse (attacks of symptom flare-ups) followed by remission (periods of recovery). Symptoms may vary from mild to severe, and relapses and remissions may last for days or months. More than 80 percent of people who have MS begin with relapsing-remitting cycles.
Identifier: DOID:2378
Synonyms: Acute Relapsing Multiple Sclerosis; Relapsing-remitting MS; RRMS
Parent terms: is a multiple sclerosis
Evidence codes: IEA electronic annotation

Associated genes (26):
- Cht10 (Chitinase 10): marker via orthology, IEA based on CHI3L1 (Hsa), CHIT1 (Hsa)
- Cht11 (Chitinase 11): marker via orthology, IEA based on CHIT1 (Hsa)
- Cht2 (Chitinase 2): marker via orthology, IEA based on CHIA (Hsa)
- Cht4 (Chitinase 4): marker via orthology, IEA based on CHIA (Hsa)
- Cht5 (Chitinase 5): marker via orthology, IEA based on CHIA (Hsa)
- Cht7 (Chitinase 7): marker via orthology, IEA based on CHI3L1 (Hsa), CHIA (Hsa), CHIT1 (Hsa)
- Cht8 (Chitinase 8): marker via orthology, IEA based on CHIA (Hsa), CHIT1 (Hsa)
- Cht9 (Chitinase 9): marker via orthology, IEA based on CHI3L1 (Hsa), CHIA (Hsa)
- CtsL2 (Cathepsin L2): marker via orthology, IEA based on CTSS (Hsa)
- CtsL3 (Cathepsin L3): marker via orthology, IEA based on CTSS (Hsa)
- Hsc70-1 (Heat shock protein 70 cognate 1): marker via orthology, IEA based on HSPA8 (Hsa)
- Hsc70-4 (Heat shock protein 70 cognate 4): marker via orthology, IEA based on HSPA8 (Hsa)
- Idgf1 (Imaginal disc growth factor 1): marker via orthology, IEA based on CHI3L1 (Hsa)
- Idgf2 (Imaginal disc growth factor 2): marker via orthology, IEA based on CHI3L1 (Hsa)
- Idgf3 (Imaginal disc growth factor 3): marker via orthology, IEA based on CHI3L1 (Hsa)
- Idgf4 (Imaginal disc growth factor 4): marker via orthology, IEA based on CHI3L1 (Hsa)
- Idgf5 (Imaginal disc growth factor 5): marker via orthology, IEA based on CHI3L1 (Hsa)
- Idgf6 (Imaginal disc growth factor 6): marker via orthology, IEA based on CHI3L1 (Hsa)
- Klc (Kinesin light chain): implicated via orthology, IEA based on KLC1 (Hsa)
- kon (kon-tiki): implicated via orthology, IEA based on CSPG4 (Hsa)
- Snmp1 (Sensory neuron membrane protein 1): marker via orthology, IEA based on CD36 (Hsa)
- Snmp2 (Sensory neuron membrane protein 2): marker via orthology, IEA based on CD36 (Hsa)
- sona (sol narae): implicated via orthology, IEA based on ADAMTS14 (Hsa)
- Spn28Dc (Serpin 28Dc): marker via orthology, IEA based on SERPINE1 (Hsa)
- stl (stall): implicated via orthology, IEA based on ADAMTS14 (Hsa)
- Timp (Tissue inhibitor of metalloproteases): marker via orthology, IEA based on TIMP1 (Hsa)
